microRNA set: SLC4A1AP
Species: Homo sapiens
Database: miEAA, miRTarBase mature

microRNAs (10):
hsa-miR-16-5p, hsa-miR-186-5p, hsa-miR-375-3p, hsa-miR-377-5p, hsa-miR-583, hsa-miR-6086, hsa-miR-6759-3p, hsa-miR-6808-3p, hsa-miR-758-3p, hsa-miR-7973
